Sodium/iodide cotransporter (SLC5A5)
Therapeutic Target Database, clinical trial target

Gene: SLC5A5
Synonyms: Solute carrier family 5 member 5; Sodium/iodide symporter; Sodium-iodide symporter; Na+/I-symporter; Na(+)/I(-) symporter; Na(+)/I(-) cotransporter; NIS
Class: Solute:sodium symporter
Function: Mediates iodide uptake in the thyroid gland.

Drugs by highest clinical status
Phase 1: Ad5CMV-NIS (modulator)
